Cell type: Muscle cells, Blood
Species: Mus musculus
Database: singleCellBase
Subtypes: Smooth muscle cells
Papers: Combined single-cell and spatial transcriptomics reveal the molecular, cellular and spatial bone marrow niche organization
Tissue: Blood

Markers, PMID 31871321 (2):
- Tagln (transgelin)
- Acta2 (actin alpha 2, smooth muscle, aorta)
